# threonine deaminase activity

Organism: Candidozyma auris
Source: Gene Ontology annotations
Aspect: molecular function
Evidence codes: IEA electronic annotation

Catalysis of the reaction: L-threonine = 2-oxobutanoate + NH4.

Genes annotated directly (1):
- CJI97_003178: enables, IEA

Identifier: GO:0004794
Synonyms: L-threonine ammonia-lyase (2-oxobutanoate-forming); L-threonine ammonia-lyase activity; L-threonine deaminase activity; L-threonine dehydratase activity; threonine dehydrase activity
Parent terms: is a ammonia-lyase activity
